GO term: regulation of protein sumoylation
Species: Canis lupus familiaris
Database: Gene Ontology annotations
Description: Any process that modulates the frequency, rate or extent of the addition of SUMO groups to a protein.
Identifier: GO:0033233
Synonyms: regulation of sumoylation
Parent terms: is a regulation of protein modification by small protein conjugation or removal
Regulates: regulates protein sumoylation
Child terms with annotated genes: negative regulation of protein sumoylation (4); positive regulation of protein sumoylation (4)
Aspect: biological process
Evidence codes: IEA electronic annotation

Genes annotated directly (1):
- EGR1 (early growth response 1): involved in, IEA

Further genes annotated to more specific terms (8):
RELA, ARNT, CTNNB1, GNL3, GNL3L, FSCB, RWDD3, UBA2
